candidiasis
Drosophila melanogaster, Alliance of Genome Resources disease annotations

An opportunistic mycosis that involves fungal infection of the mouth, throat, skin, scalp, vagina, fingers, nails, bronchi, lungs, heart and brain by Candida species, of which Candida albicans is the most common. Systemic Candida infections are usually confined to severely immunocompromised persons.

Identifier: DOID:1508
Synonyms: candidiases; disseminated candidiasis; moniliases; moniliasis
Parent terms: is a opportunistic mycosis
Child terms with annotated genes: chronic mucocutaneous candidiasis (1)
Evidence codes: IEA electronic annotation

Associated genes (25):
- Sec13 (Secretory 13): implicated, CEA (P{KK101653}unspecified) PMID:35142345
- SkpB (SKP1-related B): implicated, CEA (P{GD14056}unspecified) PMID:35142345
- Cht10 (Chitinase 10): implicated via orthology, IEA based on CHIT1 (Hsa)
- CG8243 (uncharacterized protein): implicated, CEA (P{KK107797}unspecified) PMID:35142345
- Trmt6 (tRNA methyltransferase 6 non-catalytic subunit): implicated, CEA (P{KK109131}unspecified) PMID:35142345
- Nup43 (Nucleoporin 43kD): implicated, CEA (P{KK101576}unspecified) PMID:35142345
- Arpc5 (Actin-related protein 2/3 complex, subunit 5): implicated, CEA (P{GD12571}unspecified) PMID:35142345
- Mapmodulin (mapmodulin): implicated, CEA (P{KK107456}unspecified) PMID:35142345
- Arf6 (ADP ribosylation factor 6): implicated, CEA (P{KK108126}unspecified) PMID:35142345
- eIF4E4 (eukaryotic translation initiation factor 4E4): implicated, CEA (P{KK105485}unspecified) PMID:35142345
- RagC-D (Ras-related GTP binding C/D): implicated, CEA (P{KK100019}unspecified) PMID:35142345
- Sirup (Starvation-upregulated protein): implicated, CEA (P{KK109333}unspecified) PMID:35142345
- Rhau (RHAU helicase): implicated, CEA (P{KK101452}unspecified) PMID:35142345
- Tsf2 (Transferrin 2): implicated via orthology, IEA based on LTF (Hsa)
- CG8042 (uncharacterized protein): implicated, CEA (P{GD12361}unspecified) PMID:35142345
- Cht11 (Chitinase 11): implicated via orthology, IEA based on CHIT1 (Hsa)
- FucTA (alpha1,3-fucosyltransferase A): implicated, CEA (PBac{WH}FutA<f03774>) PMID:35142345
- CCT2 (Chaperonin containing TCP1 subunit 2): implicated, CEA (P{KK101795}unspecified) PMID:35142345
- EloA (Elongin A): implicated, CEA (P{KK101126}unspecified) PMID:35142345
- Fer3HCH (Ferritin 3 heavy chain homologue): implicated, CEA (P{GD11289}unspecified) PMID:35142345
- Bap111 (Brahma associated protein 111kD): implicated, CEA (P{KK107909}unspecified) PMID:35142345
- Cht7 (Chitinase 7): implicated via orthology, IEA based on CHIT1 (Hsa)
- HHEX (Hematopoietically expressed homeobox): implicated, CEA (P{GD4293}unspecified) PMID:35142345
- Cht8 (Chitinase 8): implicated via orthology, IEA based on CHIT1 (Hsa)
- PKD (Protein Kinase D): implicated, CEA (P{KK102329}unspecified) PMID:35142345

Further genes annotated to more specific terms (1):
- bsk (basket)
